Transcription factor: OTX2 (orthodenticle homeobox 2)
Species: Homo sapiens
Database: DoRothEA
Confidence scale: A (highest, curated) to E (lowest, predicted from motifs or co-expression)

Confidence C, positive mode of regulation (24):
PDE1A, DDX60L, DENND1A, CREB5, MYO1E, NBEA, TRPC4, DCLK1, XIRP2, MEF2C, DIAPH3, ITGA1, TMCO5A, MACF1, TULP4, TBC1D5, ARHGAP15, MBNL2, EXPH5, ADAMTS18, RBP3, ENPP2, SYNE1, FRYL
